Organism: Dictyostelium discoideum
Source: Gene Ontology annotations
Aspect: biological process
Evidence codes: IBA biological aspect of ancestor

Genes annotated directly (3):
- DDB_G0274841 (hypothetical protein): involved in, IBA
- DDB_G0279107 (hypothetical protein): involved in, IBA
- rad54 (CHR group protein): involved in, IBA

Further genes annotated to more specific terms (4):
DDB_G0273611, DDB_G0273139, xrcc3, DDB_G0284507

GO term: double-strand break repair via synthesis-dependent strand annealing
SDSA is a major mechanism of double-strand break repair in mitosis which allows for the error-free repair of a double-strand break without the exchange of adjacent sequences. The broken DNA searches for and base pairs with a homologous region in an intact chromosome. DNA synthesis initiates from the 3' end of the invading DNA strand, using the intact chromosome as the template. Newly synthesized DNA is then displaced from the template and anneal with its complement on the other side of the double-strand break.
Identifier: GO:0045003
Parent terms: is a double-strand break repair via homologous recombination
Child terms with annotated genes: DNA recombinase assembly (4)
